# blastocyst hatching

Organism: Mus musculus
Source: Gene Ontology annotations
Aspect: biological process
Evidence codes: IDA direct assay; IGI genetic interaction; IMP mutant phenotype

The hatching of the cellular blastocyst from the zona pellucida.

Genes annotated directly (39):
- 9130008F23Rik (RIKEN cDNA 9130008F23 gene): acts upstream of or within, IMP PMID:27869233
- Akap3 (A kinase anchor protein 3): acts upstream of or within, IMP PMID:27869233
- Ankrd7 (ankyrin repeat domain 7): acts upstream of or within, IMP PMID:27869233
- Arhgdig (Rho GDP dissociation inhibitor gamma): acts upstream of or within, IMP PMID:27869233
- Asf1b (anti-silencing function 1B histone chaperone): acts upstream of or within, IMP PMID:27869233
- Bcor (BCL6 interacting corepressor): acts upstream of or within, IMP PMID:27869233
- Ccdc62 (coiled-coil domain containing 62): acts upstream of or within, IMP PMID:27869233
- Cmtm3 (CKLF-like MARVEL transmembrane domain containing 3): acts upstream of or within, IMP PMID:27869233
- Coprs (coordinator of PRMT5, differentiation stimulator): acts upstream of or within, IMP PMID:27869233
- Crxos (cone-rod homeobox, opposite strand): acts upstream of or within, IMP PMID:27869233
- Ctr9 (CTR9 homolog, Paf1/RNA polymerase II complex component): acts upstream of or within, IMP PMID:27869233
- Fbll1 (fibrillarin-like 1): acts upstream of or within, IMP PMID:27869233
- Grn (granulin): acts upstream of or within, IDA PMID:15901638
- Hcfc1 (host cell factor C1): acts upstream of or within, IMP PMID:27869233
- Hs3st6 (heparan sulfate (glucosamine) 3-O-sulfotransferase 6): acts upstream of or within, IMP PMID:27869233
- Lpar6 (lysophosphatidic acid receptor 6): acts upstream of or within, IMP PMID:27869233
- Ndufa2 (NADH:ubiquinone oxidoreductase subunit A2): acts upstream of or within, IMP PMID:27869233
- Necab1 (N-terminal EF-hand calcium binding protein 1): acts upstream of or within, IMP PMID:27869233
- Pemt (phosphatidylethanolamine N-methyltransferase): acts upstream of or within, IMP PMID:27869233
- Phf6 (PHD finger protein 6): acts upstream of or within, IMP PMID:27869233
- Plpp4 (phospholipid phosphatase 4): acts upstream of or within, IMP PMID:27869233
- Ppp4r4 (protein phosphatase 4, regulatory subunit 4): acts upstream of or within, IMP PMID:27869233
- Prss28 (serine protease 28): acts upstream of or within, IGI with Prss29 PMID:17156484; IMP PMID:17156484
- Prss29 (serine protease 29): acts upstream of or within, IGI with Prss28 PMID:17156484; IMP PMID:17156484
- Rbbp8 (retinoblastoma binding protein 8, endonuclease): acts upstream of or within, IMP PMID:15831459
- Slc25a34 (solute carrier family 25, member 34): acts upstream of or within, IMP PMID:27869233
- Slc35e2 (solute carrier family 35, member E2): acts upstream of or within, IMP PMID:27869233
- Smarca4 (SWI/SNF related, matrix associated, actin dependent regulator of chromatin, subfamily a, member 4): acts upstream of or within, IMP PMID:11163203
- Smarcb1 (SWI/SNF related BAF chromatin remodeling complex subunit B1): acts upstream of or within, IMP PMID:11263494; IMP PMID:11313485
- Smim14 (small integral membrane protein 14): acts upstream of or within, IMP PMID:27869233
- St8sia6 (ST8 alpha-N-acetyl-neuraminide alpha-2,8-sialyltransferase 6): acts upstream of or within, IMP PMID:27869233
- Stmn3 (stathmin-like 3): acts upstream of or within, IMP PMID:27869233
- Suds3 (suppressor of defective silencing 3 homolog (S. cerevisiae)): acts upstream of or within, IMP PMID:27869233
- Suv39h1 (suppressor of variegation 3-9 1): acts upstream of or within, IMP PMID:27869233
- Tbl1xr1 (Tbl1x/y related 1): acts upstream of or within, IMP PMID:27869233
- Ube2a (ubiquitin-conjugating enzyme E2A): acts upstream of or within, IMP PMID:27869233
- Zbed6 (zinc finger, BED type containing 6): acts upstream of or within, IMP PMID:27869233
- Zfp14 (zinc finger protein 14): acts upstream of or within, IMP PMID:27869233
- Zfp420 (zinc finger protein 420): acts upstream of or within, IMP PMID:27869233

Identifier: GO:0001835
Parent terms: is a hatching; part of blastocyst development
